Organism: Mus musculus
Source: Alliance of Genome Resources curated wild-type expression
Aspect: anatomical structure

Genes expressed here (19):
- Tet1 (tet methylcytosine dioxygenase 1): (TS25, RNA in situ) PMID:23920106
- Tet2 (tet methylcytosine dioxygenase 2): (TS28, RNA in situ) PMID:23920106; (TS25, RNA in situ) PMID:23920106
- Msh2 (mutS homolog 2): (TS28, RNA in situ) PMID:23920106; (TS25, RNA in situ) PMID:23920106
- Upk1b (uroplakin 1B): (TS25, RNA in situ) PMID:21905163
- Mbd4 (methyl-CpG binding domain protein 4): (TS25, RNA in situ) PMID:23920106
- Mbd2 (methyl-CpG binding domain protein 2): (TS25, RNA in situ) PMID:23920106; (TS28, RNA in situ) PMID:23920106
- Apobec3 (apolipoprotein B mRNA editing enzyme, catalytic polypeptide 3): (TS25, RNA in situ) PMID:23920106; (TS28, RNA in situ) PMID:23920106
- Tdg (thymine DNA glycosylase): (TS25, RNA in situ) PMID:23920106; (TS28, RNA in situ) PMID:23920106
- Aicda (activation-induced cytidine deaminase): (TS28, RNA in situ) PMID:23920106; (TS25, RNA in situ) PMID:23920106
- Smug1 (single-strand selective monofunctional uracil DNA glycosylase): (TS25, RNA in situ) PMID:23920106; (TS28, RNA in situ) PMID:23920106
- Ung (uracil DNA glycosylase): (TS25, RNA in situ) PMID:23920106; (TS28, RNA in situ) PMID:23920106
- Dnmt3b (DNA methyltransferase 3B): (TS25, RNA in situ) PMID:23920106
- Chd2 (chromodomain helicase DNA binding protein 2): (TS28, RNA in situ) PMID:23920106; (TS25, RNA in situ) PMID:23920106
- Mlh1 (mutL homolog 1): (TS25, RNA in situ) PMID:23920106; (TS28, RNA in situ) PMID:23920106
- Dnmt3a (DNA methyltransferase 3A): (TS25, RNA in situ) PMID:23920106
- Apobec1 (apolipoprotein B mRNA editing enzyme, catalytic polypeptide 1): (TS28, RNA in situ) PMID:23920106
- Tet3 (tet methylcytosine dioxygenase 3): (TS25, RNA in situ) PMID:23920106; (TS28, RNA in situ) PMID:23920106
- Apobec2 (apolipoprotein B mRNA editing enzyme, catalytic polypeptide 2): (TS25, RNA in situ) PMID:23920106; (TS28, RNA in situ) PMID:23920106
- Pms2 (PMS1 homolog2, mismatch repair system component): (TS28, RNA in situ) PMID:23920106; (TS25, RNA in situ) PMID:23920106

Further genes annotated to more specific terms (19):
- Tmprss2 (transmembrane protease, serine 2)
- Cdh1 (cadherin 1)
- Sema3c (sema domain, immunoglobulin domain (Ig), short basic domain, secreted, (semaphorin) 3C)
- Kdm1a (lysine (K)-specific demethylase 1A)
- Upk3a (uroplakin 3A)
- Dnmt1 (DNA methyltransferase 1)
- Lrp5 (low density lipoprotein receptor-related protein 5)
- Amhr2 (anti-Mullerian hormone type 2 receptor)
- Wnt16 (WNT family member 16)
- Fzd7 (frizzled class receptor 7)
- Krt20 (keratin 20)
- Wnt2b (wingless-type MMTV integration siteWNT)
- Sprr1a (small proline-rich protein 1A)
- Wnt4 (WNT family member 4)
- Krt7 (keratin 7)
- Esrrg (estrogen-related receptor gamma)
- Lrp6 (low density lipoprotein receptor-related protein 6)
- Snai3 (snail family zinc finger 3)
- Wnt7b (WNT family member 7B)

Structure: superficial cell layer of pelvic urethra of female
Identifier: EMAPA:36105
Parent terms: is a superficial cell layer of pelvic urethra; part of epithelium of pelvic urethra of female
Child terms with annotated genes: superficial cell layer of dorsal pelvic urethra of female (23); superficial cell layer of ventral pelvic urethra of female (23)
